Organism: Homo sapiens
Source: Harmonizome dataset CTD Gene-Chemical Interactions
Set type: chemical
Association: gene-chemical associations by manual literature curation
Measurement: association by literature curation

Genes (16):
PNPLA6, PON1, NCEH1, RBFOX3, TF, PEPD, ACHE, AADAC, BCHE, MAPK1, NR3C1, PLG, RGN, ALB, XDH, MAPK3

Gene set: Isoflurophate
Link: http://ctdbase.org/detail.go?type=chem&acc=D007531
